Relations of Homo sapiens EIF5A in curated interaction databases, through Pathway Commons

EIF5A interacts with AAR2 (BioGRID) [PMID 28515276]; ACE (IntAct) [PMID 24502978]; ACE2 (BioGRID) [PMID 36057605]; ACOT7 (IntAct) [PMID 24502978]; ACSBG1 (IntAct) [PMID 24502978]; ACTB (IntAct) [PMID 27184079]; ACTC1 (BioGRID) [PMID 30890647]; ACTG1 (IntAct) [PMID 19562802]; AGR2 (BioGRID) [PMID 30575818]; AHSA1 (IntAct) [PMID 24502978]; ARHGEF1 (IntAct) [PMID 19562802]; ATAD2 (IntAct) [PMID 24502978]; ATF2 (IntAct/BioGRID) [PMID 22304920]; ATG16L1 (BioGRID) [PMID 30196744]; ATP5F1B (BioGRID) [PMID 22939629]; ATXN2L (BioGRID) [PMID 24981860]; BAG1 (BioGRID) [PMID 34428256]; BAP1 (BioGRID) [PMID 35446349]; BCCIP (BioGRID) [PMID 22863883]; BCKDK (IntAct/BioGRID) [PMID 32707033]; BICD2 (BioGRID) [PMID 28718761, 35831314]; BIRC3 (BioGRID) [PMID 30948266]; BMI1 (IntAct) [PMID 34316702]; BRD4 (BioGRID) [PMID 32416067]; BTF3 (BioGRID) [PMID 33644029].
EIF5A interacts with CACNA1C (IntAct) [PMID 19562802]; CAPZA1 (BioGRID) [PMID 35831314]; CCND2 (BioGRID) [PMID 27371349]; CCNF (BioGRID) [PMID 36114006]; CCNO (HPRD) [PMID 15231747]; CCNT1 (IntAct/BioGRID) [PMID 24981860]; CD247 (IntAct) [PMID 24502978]; CDH1 (BioGRID) [PMID 25468996]; CDK6 (IntAct/BioGRID) [PMID 32707033]; CFLAR (IntAct) [PMID 24502978]; CFTR (IntAct/BioGRID) [PMID 26618866, 36012204]; CHMP4C (BioGRID) [PMID 31586073]; CHST15 (IntAct/BioGRID) [PMID 26496610]; CNDP2 (BioGRID) [PMID 35831314]; COPS5 (IntAct/BioGRID) [PMID 21145461]; CPSF6 (BioGRID) [PMID 24981860]; CPSF7 (BioGRID) [PMID 24981860]; CRX (IntAct/BioGRID) [PMID 25416956]; CTTN (BioGRID) [PMID 24981860]; CUL2 (IntAct/BioGRID) [PMID 21145461]; CUL3 (BioGRID) [PMID 35563538]; CUL7 (BioGRID) [PMID 24711643]; DCP2 (BioGRID) [PMID 24778252]; DDI2 (BioGRID) [PMID 27114451]; DDRGK1 (BioGRID) [PMID 32807901].
EIF5A interacts with DDX17 (BioGRID) [PMID 22939629]; DDX39B (BioGRID) [PMID 35831314]; DDX42 (BioGRID) [PMID 24981860]; DHPS (IntAct/BioGRID/HPRD) [PMID 12788913, 25416956, 32296183]; DHX8 (BioGRID) [PMID 35831314]; DHX9 (IntAct) [PMID 24502978]; DLAT (BioGRID) [PMID 35831314]; DLST (IntAct/BioGRID) [PMID 29128334]; DNASE1L3 (IntAct) [PMID 24502978]; DNHD1 (IntAct) [PMID 24502978]; DNM1L (IntAct/BioGRID) [PMID 29128334]; DOHH (IntAct/BioGRID/HPRD) [PMID 17213197, 26186194, 28514442, 33961781]; DOT1L (BioGRID) [PMID 35850772]; DUSP12 (BioGRID) [PMID 27432908]; DUSP13A (BioGRID) [PMID 27432908]; DUSP13B (BioGRID) [PMID 27432908]; DUSP19 (BioGRID) [PMID 27432908]; DUSP2 (BioGRID) [PMID 27432908]; DUSP26 (BioGRID) [PMID 27432908]; DUSP7 (IntAct/BioGRID) [PMID 28330616]; DYRK2 (IntAct) [PMID 32707033]; EEF1G (IntAct) [PMID 24502978]; EFTUD2 (BioGRID) [PMID 28515276]; EIF2S2 (BioGRID) [PMID 27082860]; EIF4ENIF1 (BioGRID) [PMID 34133714].
EIF5A interacts with EIF5A2 (BioGRID) [PMID 33961781]; ELAVL1 (BioGRID) [PMID 19322201]; ESR1 (BioGRID) [PMID 20348541, 23403292]; ESR2 (BioGRID) [PMID 29509190]; EWSR1 (IntAct/BioGRID) [PMID 24502978, 24999758]; EYA4 (BioGRID) [PMID 28675297]; FAM76B (BioGRID) [PMID 24981860]; FAS (BioGRID) [PMID 34917906]; FIP1L1 (BioGRID) [PMID 24981860]; FOXA1 (BioGRID) [PMID 27926873]; FZR1 (BioGRID) [PMID 33306668]; GAB2 (IntAct/BioGRID) [PMID 31980649]; GABARAP (IntAct) [PMID 20562859]; GABARAPL1 (IntAct) [PMID 20562859]; GCG (BioGRID) [PMID 30713523]; GDA (BioGRID) [PMID 22863883]; GLS (BioGRID) [PMID 22863883]; GLUD1 (BioGRID) [PMID 24981860]; GNS (BioGRID) [PMID 22863883]; GSC2 (IntAct/BioGRID) [PMID 32296183]; H2AZ2 (IntAct) [PMID 24502978]; H4C1 (IntAct) [PMID 24502978]; H4C11 (IntAct) [PMID 24502978]; H4C12 (IntAct) [PMID 24502978]; H4C13 (IntAct) [PMID 24502978].
EIF5A interacts with H4C14 (IntAct) [PMID 24502978]; H4C15 (IntAct) [PMID 24502978]; H4C16 (IntAct) [PMID 24502978]; H4C2 (IntAct) [PMID 24502978]; H4C3 (IntAct) [PMID 24502978]; H4C4 (IntAct) [PMID 24502978]; H4C5 (IntAct) [PMID 24502978]; H4C6 (IntAct) [PMID 24502978]; H4C8 (IntAct) [PMID 24502978]; H4C9 (IntAct) [PMID 24502978]; HACE1 (BioGRID) [PMID 24614889]; HDAC6 (BioGRID) [PMID 35676659]; HEXIM1 (IntAct/BioGRID) [PMID 24981860, 29845934]; HMGB2 (BioGRID) [PMID 24981860]; HNRNPA3 (IntAct) [PMID 24502978]; HNRNPCL2 (IntAct) [PMID 24502978]; HNRNPH1 (IntAct) [PMID 24502978]; HNRNPU (IntAct) [PMID 24502978]; HSPA1A (BioGRID) [PMID 32687490]; HSPA1B (BioGRID) [PMID 32687490]; HSPA7 (BioGRID) [PMID 32687490]; HSPA8 (BioGRID) [PMID 32687490]; HSPD1 (BioGRID) [PMID 22863883]; HTRA1 (IntAct) [PMID 19562802]; HUWE1 (BioGRID) [PMID 25147182].
EIF5A interacts with IMPDH2 (BioGRID) [PMID 35831314]; IQANK1 (IntAct) [PMID 24502978]; IQCB1 (IntAct/BioGRID) [PMID 21565611]; ITGB1 (IntAct) [PMID 19562802]; JUN (IntAct) [PMID 25609649]; KAT2B (IntAct) [PMID 22771473]; KDM4C (IntAct/BioGRID) [PMID 24981860]; LBX1 (IntAct/BioGRID) [PMID 32296183]; LGALS9 (BioGRID) [PMID 31995728]; LIPA (BioGRID) [PMID 35831314]; LMNA (BioGRID) [PMID 24981860]; LRPAP1 (BioGRID) [PMID 24981860]; LRPPRC (IntAct) [PMID 24502978]; LRRK2 (IntAct/BioGRID) [PMID 31046837]; MACF1 (BioGRID) [PMID 22939629]; MACROH2A1 (IntAct) [PMID 24502978]; MAP1LC3A (IntAct) [PMID 20562859]; MAP2K2 (IntAct/BioGRID) [PMID 32707033]; MAP3K7 (IntAct/BioGRID) [PMID 32707033]; MAPK15 (IntAct/BioGRID) [PMID 32707033]; MAPK3 (IntAct/BioGRID) [PMID 32707033]; MAPT (IntAct) [PMID 35063084]; MCM2 (BioGRID) [PMID 25963833]; MEI4 (IntAct/BioGRID) [PMID 32296183]; MEOX2 (IntAct/BioGRID) [PMID 25416956, 32296183].
EIF5A interacts with MEPCE (BioGRID) [PMID 24981860]; METTL14 (IntAct/BioGRID) [PMID 29507755]; METTL17 (BioGRID) [PMID 24981860]; MSX2 (BioGRID) [PMID 35356984]; MVD (BioGRID) [PMID 22863883]; MYC (BioGRID) [PMID 35013218]; MYLK (IntAct/BioGRID) [PMID 32707033]; MYLK4 (IntAct/BioGRID) [PMID 32707033]; NAA10 (BioGRID) [PMID 35831314]; NAA15 (BioGRID) [PMID 35831314]; NAP1L1 (IntAct) [PMID 24502978]; NCAPH (BioGRID) [PMID 35271311]; NDC80 (IntAct/BioGRID) [PMID 24981860]; NDN (IntAct/BioGRID) [PMID 32529326]; NEK3 (IntAct/BioGRID) [PMID 32707033]; NEK7 (IntAct/BioGRID) [PMID 32707033]; NLGN1 (IntAct) [PMID 24502978]; NOLC1 (IntAct) [PMID 24502978]; NONO (BioGRID) [PMID 24981860]; NPM1 (IntAct/BioGRID) [PMID 23402259, 24502978]; NR2C2 (BioGRID) [PMID 30463901]; NSRP1 (BioGRID) [PMID 24981860]; NSUN5P2 (IntAct) [PMID 24502978]; NTMT1 (BioGRID) [PMID 35831314]; NUDT21 (BioGRID) [PMID 24981860].
EIF5A interacts with NUFIP2 (BioGRID) [PMID 24981860]; NUMA1 (BioGRID) [PMID 35831314]; NUP107 (BioGRID) [PMID 35831314]; NUP133 (BioGRID) [PMID 35831314]; NUP153 (BioGRID) [PMID 35831314]; NUP160 (BioGRID) [PMID 35831314]; NUP205 (IntAct/BioGRID) [PMID 24502978, 35831314]; NUP62 (BioGRID) [PMID 35831314]; NUP88 (BioGRID) [PMID 35831314]; NUP93 (BioGRID) [PMID 35831314]; NUP98 (BioGRID) [PMID 35831314]; OPTN (BioGRID) [PMID 33545068]; PARP1 (BioGRID) [PMID 35013556]; PCDH7 (BioGRID) [PMID 36762613]; PDIA6 (BioGRID) [PMID 24981860]; PEPD (BioGRID) [PMID 22863883]; PHB1 (BioGRID) [PMID 27025967]; PHOSPHO1 (IntAct/BioGRID) [PMID 28330616]; PICK1 (IntAct/BioGRID) [PMID 32296183]; PLEKHA4 (BioGRID) [PMID 31091453]; PPIL4 (BioGRID) [PMID 24981860]; PPP1R10 (BioGRID) [PMID 24981860]; PPTC7 (IntAct/BioGRID) [PMID 28330616]; PRKCZ (IntAct/BioGRID) [PMID 29491746, 32707033]; PRKD2 (IntAct/BioGRID) [PMID 32707033].
EIF5A interacts with PRKDC (IntAct) [PMID 24502978]; PRKN (IntAct/BioGRID) [PMID 25959826, 32929329, 35256949, 35987950]; PRNP (IntAct/BioGRID) [PMID 29791485]; PRP4K (BioGRID) [PMID 24981860]; PRPF40A (BioGRID) [PMID 24981860]; PSMD4 (BioGRID) [PMID 27114451]; PSPC1 (BioGRID) [PMID 24981860]; PTMA (IntAct) [PMID 27184079]; PTPN2 (IntAct/BioGRID) [PMID 28330616]; PTPN3 (IntAct/BioGRID) [PMID 28330616]; PWP2 (IntAct) [PMID 24502978]; RAB1A (IntAct) [PMID 24502978]; RAE1 (BioGRID) [PMID 35831314]; RALY (IntAct) [PMID 24502978]; RALYL (IntAct) [PMID 24502978]; RANBP2 (BioGRID) [PMID 35831314]; RARA (BioGRID) [PMID 23402259]; RBM25 (BioGRID) [PMID 24981860]; RBM45 (IntAct/BioGRID) [PMID 26979993]; RECQL4 (BioGRID) [PMID 29229926]; REL (IntAct/BioGRID) [PMID 25416956, 32296183]; RETREG2 (IntAct/BioGRID) [PMID 26496610]; RIC1 (IntAct) [PMID 24502978]; RIPK4 (IntAct/BioGRID) [PMID 32707033]; RPL10A (BioGRID) [PMID 29712776].
EIF5A interacts with RPL23A (BioGRID) [PMID 24981860, 29712776]; RPL5 (BioGRID/HPRD) [PMID 9465063]; RPS14 (BioGRID) [PMID 35831314]; RPS19 (BioGRID) [PMID 24981860]; RPS27A (IntAct) [PMID 24502978]; RPS6 (BioGRID) [PMID 29712776]; RPSA (BioGRID) [PMID 24981860]; RYBP (IntAct) [PMID 34316702]; SART1 (BioGRID) [PMID 24981860]; SDCBP (IntAct/BioGRID) [PMID 32296183]; SEPTIN6 (IntAct) [PMID 19562802]; SF3B3 (IntAct) [PMID 24502978]; SFPQ (BioGRID) [PMID 24981860]; SH3GL3 (IntAct/BioGRID) [PMID 31980649]; SKOR1 (IntAct) [PMID 24502978]; SLC25A5 (IntAct) [PMID 24502978]; SMURF1 (BioGRID) [PMID 34662580]; SNAP25 (IntAct) [PMID 19562802]; SNCA (BioGRID) [PMID 36634849]; SOAT1 (IntAct/BioGRID) [PMID 29128334]; SOD1 (IntAct/BioGRID) [PMID 26496610]; SP100 (IntAct/BioGRID) [PMID 24981860]; SPIN1 (BioGRID) [PMID 24981860]; STAU1 (BioGRID) [PMID 36232890]; STK32C (IntAct/BioGRID) [PMID 32707033].
EIF5A interacts with STUB1 (BioGRID) [PMID 24509416]; SUMO2 (BioGRID) [PMID 32786267]; SVBP (IntAct) [PMID 19562802]; SWSAP1 (IntAct) [PMID 31665741]; TACC3 (IntAct) [PMID 19562802]; TCF3 (BioGRID) [PMID 22354994]; TDRKH (IntAct/BioGRID) [PMID 24981860]; TGM2 (HPRD) [PMID 9442029]; TMF1 (IntAct) [PMID 24502978]; TNIP2 (BioGRID) [PMID 27609421]; TNS2 (IntAct/BioGRID) [PMID 28330616]; TOP1 (BioGRID) [PMID 24981860]; TPR (BioGRID) [PMID 35831314]; TRIM25 (IntAct) [PMID 22810585]; TRIM67 (BioGRID) [PMID 36215168]; TYMS (BioGRID) [PMID 22863883]; U2AF2 (BioGRID) [PMID 26641092]; UBA6 (BioGRID) [PMID 35831314]; UBE2A (BioGRID) [PMID 28031328]; UBE2M (BioGRID) [PMID 28581483]; UBE2O (BioGRID) [PMID 36273042]; UFL1 (BioGRID) [PMID 32807901]; VAPA (BioGRID) [PMID 22939629]; VCP (BioGRID) [PMID 23383273, 35562734]; VHL (BioGRID) [PMID 21942715].
EIF5A interacts with VIRMA (BioGRID) [PMID 29507755]; WDR1 (BioGRID) [PMID 22863883]; WDR5 (BioGRID) [PMID 33022573]; WDR82 (BioGRID) [PMID 24981860]; XPO1 (BioGRID/HPRD) [PMID 10381392, 22939629]; XPO4 (BioGRID/HPRD) [PMID 10944119]; XPO7 (BioGRID) [PMID 35831314]; XPOT (BioGRID) [PMID 35831314]; XRN2 (BIND/IntAct/BioGRID) [PMID 15231747]; YY1 (BioGRID) [PMID 24981860]; ZDHHC5 (IntAct) [PMID 31402609]; ZRANB1 (BioGRID) [PMID 35944360].